positive regulation of kidney smooth muscle cell differentiation
Mus musculus, Gene Ontology annotations

Any process that activates or increases the frequency, rate or extent of kidney smooth muscle cell differentiation.

Identifier: GO:2000358
Parent terms: is a positive regulation of smooth muscle cell differentiation; is a regulation of kidney smooth muscle cell differentiation
Regulates: positively regulates kidney smooth muscle cell differentiation
Aspect: biological process
Evidence codes: IDA direct assay

Genes annotated directly (1):
- Shh (sonic hedgehog signaling molecule): involved in, IDA PMID:12399320
